Organism: Schizosaccharomyces pombe
Source: PomBase single-locus phenotype annotations

Genes whose perturbation gives this phenotype (4):
- acp1 (F-actin-capping protein alpha subunit): acp1delta (deletion, microscopy) PMID:31495586
- acp2 (F-actin-capping protein beta subunit acp2): acp2-R12A,Y77A (amino_acid_mutation, Not assayed or wild type, microscopy) PMID:31495586; acp2delta (deletion, microscopy) PMID:31495586
- fus1 (formin Fus1): fus1(1-491)-FUS(G156E)-fus1(792-1372) (other, Not assayed or wild type, microscopy) PMID:36202103; fus1(Nt)-cdc12(1/2FH1)-fus1(FH2)-fus1(Ct) (fusion_or_chimera, Not assayed or wild type, microscopy) PMID:35673994; fus1(Nt)-cdc12(2FH1)-fus1(FH2)-fus1(Ct) (fusion_or_chimera, Not assayed or wild type, microscopy) PMID:35673994; 1 more
- leu1 (3-isopropylmalate dehydrogenase): leu1-32 (amino_acid_mutation, Not assayed or wild type, microscopy) PMID:35673994

Phenotype: increased duration of cell fusion during mating
A cellular process phenotype in which cells fuse for a longer time than normal during mating.
Identifier: FYPO:0007094
Synonyms: increased duration of cell fusion during conjugation; increased duration of plasma membrane fusion involved in cytogamy; prolonged cell fusion during mating
Parent terms: is a abnormal cell fusion during mating; is a abnormal membrane organization during vegetative growth
